Human adenovirus 40: curated Gene Ontology annotations
Source: UniProt-GOA
Evidence codes: IPI physical interaction; ISS sequence or structural similarity

host cell cytoplasm (cellular component, GO:0030430)
- Q64865 (Early E4 34 kDa protein): located in, ISS
- P10545 (E1B 55 kDa protein): located in, ISS; is active in, ISS

host cell nucleus (cellular component, GO:0042025)
- Q64865: located in, ISS
- DBP (DNA-binding protein): located in, ISS
- P10541 (Early E1A protein): located in, ISS
- P10545: located in, ISS
- L4 (Protein 33K): located in, ISS
- POL (DNA polymerase): located in, ISS

viral capsid (cellular component, GO:0019028)
- DBP: located in, ISS

symbiont-mediated perturbation of host ubiquitin-like protein modification (biological process, GO:0039648)
- P10545: involved in, ISS

viral DNA genome replication (biological process, GO:0039693)
- DBP: involved in, ISS

viral DNA strand displacement replication (biological process, GO:0039687)
- DBP: involved in, ISS

viral translational shunt (biological process, GO:0039704)
- L4: involved in, ISS

DNA binding (molecular function, GO:0003677)
- DBP: enables, ISS

protein binding (molecular function, GO:0005515)
- Q64863 (E3 14.7K): enables, IPI with UniProtKB:Q7L523 PMID:8995684
- P10541: enables, IPI with UniProtKB:P10407 PMID:25210186

ubiquitin-like ligase-substrate adaptor activity (molecular function, GO:1990756)
- P10545: enables, ISS
